# autosomal dominant intellectual developmental disorder 67

Organism: Mus musculus
Source: Alliance of Genome Resources disease annotations
Evidence codes: IEA electronic annotation

An autosomal dominant intellectual developmental disorder characterized by global developmental delay with variably impaired intellectual development apparent from infancy or early childhood that has material basis in heterozygous mutation in the GRIA1 gene on chromosome 5q33.

Associated genes (1):
- Gria1 (glutamate receptor, ionotropic, AMPA1 (alpha 1)): implicated via orthology, IEA based on GRIA1 (Hsa)

Identifier: DOID:0061040
Synonyms: autosomal dominant mental retardation 67; MRD67
Parent terms: is a autosomal dominant intellectual developmental disorder
